# positive regulation of interleukin-1 alpha production

Organism: Macaca mulatta
Source: Gene Ontology annotations
Aspect: biological process
Evidence codes: IEA electronic annotation

Any process that activates or increases the frequency, rate, or extent of interleukin-1 alpha production.

Genes annotated directly: involved in, IEA (4):
A0A5F7ZRN1, IL16, ISL1, NLRP10

Identifier: GO:0032730
Synonyms: positive regulation of IL-1 alpha production; up regulation of interleukin-1 alpha production; up-regulation of interleukin-1 alpha production; upregulation of interleukin-1 alpha production
Parent terms: is a regulation of interleukin-1 alpha production; is a positive regulation of interleukin-1 production
Regulates: positively regulates interleukin-1 alpha production
